# hsa-miR-4633-3p

Organism: Homo sapiens
Source: Harmonizome dataset TargetScan Predicted Nonconserved microRNA Targets
Set type: microRNA
Association: target gene-microRNA associations predicted using nonconserved miRNA seed sequences
Measurement: association by computational motif search

Genes (333):
TRPC6, KLHDC8A, CD247, SLC6A20, CDKN2B, UBE2B, CPXM2, THUMPD1, STRAP, ZNF805, FAM86B1, GALNT7, C1QTNF3, PCDH15, FAM86B2, FPGT-TNNI3K, COA7, KRT85, TIGAR, CCDC127, GFOD1, NUDT14, ABCC6, OPRM1, NME9,
USP21, OR9Q1, COL6A5, SYBU, CAPN9, AZI2, SECTM1, CARD8, STK33, SLC26A2, AHNAK, ZNF280A, TMEM106B, ZSCAN12, MRGPRX2, CLEC4G, WASF2, LRRC57, OR2H1, LAMC1, KLF9, WDR4, NUP98, GCNT4, MPV17,
EXD2, SP100, TMEM101, PIN4, MIB1, PLCL2, SDR9C7, ASAP1, GASK1A, RPL36A, PPP4C, CDCP2, SIGMAR1, KIAA1143, PARD6G, NFS1, TRIB3, GFI1B, SMCO4, CAB39, SH3PXD2B, THRB, LAPTM5, DDIT4L, CRISP3,
NETO1, TECPR2, CSMD1, SLC30A5, SERF2, TAF9B, C10orf88, ALDOB, TRAPPC3L, ZBED1, MORF4L1, CNOT1, FYTTD1, KCNIP2, GEMIN8, SLC44A5, TTL, NPRL3, TTC3, SFXN3, MRM2, KCTD7, VPS36, SELENOV, ZSWIM5,
DBF4B, ST8SIA1, RNASE11, MAL2, DVL3, MAP1A, PALM2AKAP2, AQP11, NPY2R, WWP2, GCNT3, MAD2L1, NEK8, ABCB8, ITGAL, RNF39, LZTS3, BBS10, ADGRG1, RIMKLA, FSHB, PLEKHM2, CD38, SLC22A12, RPTN,
ZIC1, CDC42EP2, B3GNT3, DNM3, SNX20, EPM2AIP1, EVPLL, FGF23, ARL17A, NSG1, CASP2, DCAF4L1, NUCB2, HYCC1, CACNG2, CEP162, ZIK1, REXO1L1P, MYCT1, CPPED1, SNAP25, ASPA, IKBKB, GPKOW, ARHGEF4,
G3BP2, WDR89, TENT5A, GRHL2, YEATS2, ABCG2, PTCHD1, LNPK, KRT2, SNX15, RGR, OPA3, OLA1, OAS2, TIE1, ARSD, NDFIP2, SUN2, PTGER3, B4GALT3, POTEA, KRT82, MS4A1, DDX4, ATPAF1,
RIMS2, ZNF436, CYP2B6, MVB12B, PRKD3, PLEKHA5, TRIQK, SACM1L, CASK, MSANTD2, ADO, MLXIP, SYNDIG1L, FAM9A, HRH2, NAXD, CHST7, HOXD8, GKAP1, MIEN1, NPAP1, TMA16, OR11A1, MYOC, BTLA,
PPP1R14D, HECTD3, SRRM1, NT5E, PLAA, KIAA1549L, FAM9B, CDK13, NAGA, MPZL2, MAP3K2, ST8SIA5, ITGA10, STT3A, FRA10AC1, LHFPL3, GINS2, SLC37A4, FGB, TMC8, SRSF6, ZNF22, PSMF1, PLD6, R3HDM4,
UNK, KDM4C, GAN, CEACAM7, TAPBP, PBK, FMO2, TPMT, PLAGL1, CLEC4E, LMBR1, SLF1, FERMT1, RCE1, TRMT2B, DDX56, VXN, FBXO7, CREB1, NLRC3, NR5A2, RAP1A, BTN2A2, ANKFY1, N4BP2L1,
MUC20, ITPR2, SCAMP5, OR7D2, GFPT1, BST2, UBE3B, STC1, PATE4, PI15, ACADM, SH2D1A, DFFB, MAPK12, MPIG6B, RNF170, TSPAN13, AKIRIN1, USH2A, SLC35D4, APOLD1, HSPA9, NHS, RAB30, DYNC1LI2,
KIF12, TBL1Y, DLD, MALL, HAPSTR1, HADHB, CCDC198, HSD3B2, NEMP1, CLEC12B, HSD3B1, ZNF510, TMEM135, P4HA1, CENPN, SLFNL1, TPTE2, MIEF2, KIF6, PCMTD2, FASLG, LDB1, PLEKHB1, PLP1, LARP6,
RASGRP3, COPA, LRRC8E, SF3B4, AMMECR1, YPEL3, CNPY4, DIO2, APOOL, ZNF615, EIF2S1, FHL3, HCAR1, CEACAM6, SLITRK1, SRRD, PSPH, GPATCH4, FIBIN, MYORG, WNK3, FOXM1, PSMD7, NAV1, ZNF2,
NR1H4, PAK6-AS1, RNF7, CD84, PLK3, SLC5A8, ECHDC1, RBBP5

Link: http://www.targetscan.org/cgi-bin/targetscan/vert_70/targetscan.cgi?mirg=hsa-miR-4633-3p
